# duodenal disease

Organism: Homo sapiens
Source: Harmonizome dataset DISEASES Text-mining Gene-Disease Association Evidence Scores
Set type: disease
Association: gene-disease associations from automated text-mining of biomedical literature
Measurement: association by text-mining

Genes (67):
- GAST (gastrin)
- ATP4A (ATPase H+/K+ transporting subunit alpha)
- ATP12A (ATPase H+/K+ transporting non-gastric alpha2 subunit)
- CCK (cholecystokinin)
- SIX2 (SIX homeobox 2)
- TUBE1 (tubulin epsilon 1)
- NUF2 (NUF2 component of NDC80 kinetochore complex)
- HES5 (hes family bHLH transcription factor 5)
- MLN (motilin)
- WNT9B (Wnt family member 9B)
- SST (somatostatin)
- BMPR1B (bone morphogenetic protein receptor type 1B)
- ALPG (alkaline phosphatase, germ cell)
- ALPP (alkaline phosphatase, placental)
- ALPL (alkaline phosphatase, biomineralization associated)
- HTR4 (5-hydroxytryptamine receptor 4)
- PER3 (period circadian regulator 3)
- TSPAN8 (tetraspanin 8)
- PTGES (prostaglandin E synthase)
- PRSS1 (serine protease 1)
- HOXB7 (homeobox B7)
- KRT13 (keratin 13)
- SPINK1 (serine peptidase inhibitor Kazal type 1)
- HRH2 (histamine receptor H2)
- MAT1A (methionine adenosyltransferase 1A)
- PDSS1 (decaprenyl diphosphate synthase subunit 1)
- TFF2 (trefoil factor 2)
- IDH2 (isocitrate dehydrogenase (NADP(+)) 2)
- FGF10 (fibroblast growth factor 10)
- NTS (neurotensin)
- AGER (advanced glycosylation end-product specific receptor)
- NPS (neuropeptide S)
- FKBP1A (FKBP prolyl isomerase 1A)
- PPY (pancreatic polypeptide)
- IDH1 (isocitrate dehydrogenase (NADP(+)) 1)
- SRI (sorcin)
- ISL1 (ISL LIM homeobox 1)
- PTGS2 (prostaglandin-endoperoxide synthase 2)
- SLC17A5 (solute carrier family 17 member 5)
- HAND1 (heart and neural crest derivatives expressed 1)
- FSCN2 (fascin actin-bundling protein 2, retinal)
- ACTA1 (actin alpha 1, skeletal muscle)
- TP63 (tumor protein p63)
- NRP1 (neuropilin 1)
- PLA2G1B (phospholipase A2 group IB)
- SFTPD (surfactant protein D)
- PYY (peptide YY)
- PCNA (proliferating cell nuclear antigen)
- WDFY2 (WD repeat and FYVE domain containing 2)
- INS (insulin)
- HTR3A (5-hydroxytryptamine receptor 3A)
- LCT (lactase)
- GCG (glucagon)
- SOX9 (SRY-box transcription factor 9)
- PIDD1 (p53-induced death domain protein 1)
- AVP (arginine vasopressin)
- CFTR (CF transmembrane conductance regulator)
- EDA (ectodysplasin A)
- PIGA (phosphatidylinositol glycan anchor biosynthesis class A)
- NR1H4 (nuclear receptor subfamily 1 group H member 4)
- CD79A (CD79a molecule)
- AFP (alpha fetoprotein)
- GIP (gastric inhibitory polypeptide)
- HEXA (hexosaminidase subunit alpha)
- BMP4 (bone morphogenetic protein 4)
- PER2 (period circadian regulator 2)
- CBLIF (cobalamin binding intrinsic factor)
